Idiopathic hypogonadotropic hypogonadism
Homo sapiens, Enrichr library DisGeNET

Set type: genes associated with a disease
Resource: https://www.disgenet.org

Genes (62):
- IL2 (interleukin 2)
- WDR11 (WD repeat domain 11)
- PNPLA6 (patatin like domain 6, lysophospholipase)
- SERPINE1 (serpin family E member 1)
- SPRY4 (sprouty RTK signaling antagonist 4)
- SLC29A3 (solute carrier family 29 member 3)
- KISS1 (KiSS-1 metastasis suppressor)
- FSHB (follicle stimulating hormone subunit beta)
- NSMF (NMDA receptor synaptonuclear signaling and neuronal migration factor)
- PROP1 (PROP paired-like homeobox 1)
- GNRH1 (gonadotropin releasing hormone 1)
- FEZF1 (FEZ family zinc finger 1)
- SOX10 (SRY-box transcription factor 10)
- EMX1 (empty spiracles homeobox 1)
- SEMA7A (semaphorin 7A (JohnMiltonHagen blood group))
- IL17RD (interleukin 17 receptor D)
- LHCGR (luteinizing hormone/choriogonadotropin receptor)
- CUL4B (cullin 4B)
- BRD2 (bromodomain containing 2)
- SERPINA4 (serpin family A member 4)
- IHH (Indian hedgehog signaling molecule)
- SDC2 (syndecan 2)
- POLR3B (RNA polymerase III subunit B)
- TAC3 (tachykinin precursor 3)
- PROKR2 (prokineticin receptor 2)
- BMP4 (bone morphogenetic protein 4)
- HSPG2 (heparan sulfate proteoglycan 2)
- SEMA3A (semaphorin 3A)
- HESX1 (HESX homeobox 1)
- SRA1 (steroid receptor RNA activator 1)
- AXL (AXL receptor tyrosine kinase)
- CCDC141 (coiled-coil domain containing 141)
- FLRT3 (fibronectin leucine rich transmembrane protein 3)
- SLC40A1 (solute carrier family 40 member 1)
- NDN (necdin, MAGE family member)
- SOX2 (SRY-box transcription factor 2)
- FGF17 (fibroblast growth factor 17)
- DCAF17 (DDB1 and CUL4 associated factor 17)
- HAMP (hepcidin antimicrobial peptide)
- GNRHR (gonadotropin releasing hormone receptor)
- DUSP6 (dual specificity phosphatase 6)
- FGFR3 (fibroblast growth factor receptor 3)
- PROK2 (prokineticin 2)
- CHD7 (chromodomain helicase DNA binding protein 7)
- GLI2 (GLI family zinc finger 2)
- FGFR1 (fibroblast growth factor receptor 1)
- RNF216 (ring finger protein 216)
- FASLG (Fas ligand)
- SEMA3E (semaphorin 3E)
- HFE (homeostatic iron regulator)
- TACR3 (tachykinin receptor 3)
- GLI1 (GLI family zinc finger 1)
- TFR2 (transferrin receptor 2)
- HS6ST1 (heparan sulfate 6-O-sulfotransferase 1)
- LHB (luteinizing hormone subunit beta)
- ANOS1 (anosmin 1)
- KISS1R (KISS1 receptor)
- LHX3 (LIM homeobox 3)
- FGF8 (fibroblast growth factor 8)
- NR0B1 (nuclear receptor subfamily 0 group B member 1)
- EXT1 (exostosin glycosyltransferase 1)
- LHX4 (LIM homeobox 4)
